Organism: Caenorhabditis elegans
Source: GTRD 18.06
Method: at least one ChIP-seq meta-cluster of the factor in the promoter, -1000 to +100 bp from the transcription start site

Bound genes (1399):
21ur-10338, 21ur-10581, 21ur-10710, 21ur-10726, 21ur-10899, 21ur-10927, 21ur-11110, 21ur-11261, 21ur-11345, 21ur-11529, 21ur-11545, 21ur-11557, 21ur-11893, 21ur-12090, 21ur-12120, 21ur-12138, 21ur-12279, 21ur-12559, 21ur-12807, 21ur-12852, 21ur-12859, 21ur-13046, 21ur-13202, 21ur-13467, 21ur-13550,
21ur-1359, 21ur-13616, 21ur-13751, 21ur-14253, 21ur-14317, 21ur-14590, 21ur-14629, 21ur-14646, 21ur-14704, 21ur-14806, 21ur-15008, 21ur-15293, 21ur-15500, 21ur-1796, 21ur-1867, 21ur-1908, 21ur-2187, 21ur-2888, 21ur-2934, 21ur-3019, 21ur-3250, 21ur-3500, 21ur-3824, 21ur-3838, 21ur-3995,
21ur-4011, 21ur-409, 21ur-4103, 21ur-4615, 21ur-4621, 21ur-4641, 21ur-4977, 21ur-509, 21ur-5279, 21ur-5389, 21ur-5528, 21ur-5873, 21ur-6164, 21ur-6489, 21ur-6510, 21ur-6674, 21ur-6891, 21ur-7113, 21ur-7157, 21ur-7304, 21ur-7579, 21ur-7586, 21ur-7722, 21ur-8056, 21ur-8175,
21ur-844, 21ur-847, 21ur-8585, 21ur-8709, 21ur-8766, 21ur-8835, 21ur-8961, 21ur-9242, 21ur-9498, 21ur-9521, 21ur-9574, 21ur-9682, 21ur-9831, 2L52.1, aakg-3, aakg-5, abcf-2, aco-2, acp-1, acr-15, acr-7, acs-16, acs-2, act-4, acy-1,
adr-1, agxt-1, AH9.7, aip-1, alfa-1, alh-9, allo-1, alx-1, ama-1, amph-1, anmt-2, anr-43, ant-1.1, apb-1, aps-1, aps-2, aps-3, apt-9, arp-11, arrd-19, arrd-21, arx-3, asg-2, ash-2, atad-3,
atf-6, atg-18, atgp-1, athp-1, atp-1, atp-2, attf-2, attf-3, atx-2, azin-1, B0041.8, B0041.9, B0310.1, B0361.13, B0393.10, best-1, bet-2, bir-1, bop-1, btb-14, btbd-10, bud-31, C01F6.14, C02B10.71, C02F4.11,
C02F5.15, C03A3.2, C03B1.16, C04C11.11, C04C11.5, C04G6.2, C04H4.4, C05B5.12, C05E7.t3, C06A1.9, C06A5.3, C06B3.6, C06B3.7, C06G1.t1, C07A9.9, C07H6.9, C08F8.9, C08G9.6, C09B7.2, C09B8.11, C09D8.2, C09E7.7, C09H10.11, C09H10.13, C09H10.5,
C10E2.7, C11G10.12, C11G10.5, C11G10.6, C12D12.10, C12D12.3, C12D12.7, C14A11.9, C14B9.10, C14B9.13, C14B9.t2, C14F11.14, C14F11.22, C14F5.10, C14F5.11, C15F1.15, C16B8.5, C16B8.t2, C16B8.t3, C16C2.8, C16D9.11, C16H3.3, C16H3.6, C16H3.t1, C17C3.22,
C17C3.23, C17G1.5, C17H12.2, C17H12.32, C17H12.35, C18A11.13, C18A3.14, C18A3.24, C18B12.11, C18B12.4, C18B12.9, C18D11.3, C18G1.1, C24F3.2, C24F3.7, C24G6.10, C24G6.12, C24H10.2, C24H11.13, C24H11.2, C24H11.t1, C24H12.4, C25H3.10, C26D10.4, C27D11.2,
C27D11.3, C27H6.5, C30E1.9, C31H2.13, C31H2.6, C33G3.12, C33G3.6, C33G3.t2, C34C12.2, C34C12.8, C34D10.1, C34E10.10, C34E11.14, C34F11.12, C34F11.14, C34G6.13, C36F7.23, C37A2.8, C41D11.3, C43F9.18, C45B11.9, C45G9.6, C46C11.3, C48C5.7, C48D5.7,
C48E7.1, C48E7.14, C49C3.15, C49H3.14, C49H3.15, C49H3.3, C51F7.3, C51F7.4, C52E4.14, C52E4.8, C52G5.11, C52G5.12, C52G5.t1, C53D6.8, C53H9.2, C53H9.3, C54C6.8, C54E4.10, C54H2.10, C56G2.18, cah-5, calm-1, cam-1, cas-1, cav-2,
ccdc-12, ccdc-47, cct-1, cct-6, cct-8, CD4.14, CD4.17, CD4.18, CD4.19, cdc-14, cdc-48.1, cdk-9, cebp-1, cec-5, ceh-100, ceh-38, ceh-39, ceh-92, cel-1, cert-1, cey-2, cey-4, chd-7, chmp-7, cids-2,
clc-6, clc-9, clec-149, clec-264, clic-1, clp-4, cls-2, clsp-1, cmk-1, cmtr-1, cmtr-2, cnt-2, cogc-2, col-34, col-38, col-71, col-8, cox-14, cox-4, cox-5A, cox-5B, cox-6B, cpf-1, cpg-9, cpsf-1,
cpt-2, cra-1, csb-1, cTel17.1, cTel17.2, ctf-4, cul-1, cup-14, cwn-1, cyc-2.1, cye-1, cyn-1, cyn-3, cyp-31A1, D1009.8, D1046.10, D1046.16, D1046.6, D1046.t1, D1086.8, D2024.15, D2096.14, dad-1, daf-31, dap-1,
dcaf-1, dcp-66, ddp-1, ddx-17, del-10, dhhc-1, dhhc-10, dib-1, din-1, dip-2, DL2.1, DL2.2, dld-1, dli-1, dnbp-1, dnj-11, dnj-14, dnj-19, dnj-22, dnj-29, dnj-9, dnsn-1, dog-1, dph-3, dpsm-1,
dpy-22, dpy-23, drap-1, drr-2, dsh-1, dur-1, E02A10.9, E02D9.1, E04F6.8, ears-2, eat-16, ecps-1, edc-4, eef-1A.1, eef-1A.2, eef-1B.1, eef-1B.2, eef-1G, eef-2, eel-1, eelo-1, eelo-2, efa-6, efl-1, efn-2,
egg-5, egl-30, eif-2Bbeta, eif-2Bgamma, eif-3.B, eif-3.C, eif-3.J, ekl-4, elo-1, elof-1, emb-1, emb-27, enee-1, enpl-1, enu-3.1, epc-1, epg-7, erd-2.1, erfa-3, ergi-3, exos-2, exos-4.1, F01G12.9, F02A9.8, F02D10.11,
F02D10.12, F02D10.t2, F02E9.5, F08B6.6, F08D12.12, F08G2.13, F08G2.5, F09A5.11, F09B9.4, F09C8.2, F09D5.5, F09D5.9, F09E5.9, F09G2.14, F09G2.2, F10D7.5, F10E9.13, F10E9.4, F10E9.5, F10E9.7, F11D5.14, F11D5.33, F11H8.6, F13C5.1, F13D11.13,
F13D11.9, F13G3.10, F13H8.2, F16B12.1, F17C11.15, F17C11.4, F17C8.10, F17C8.3, F18G5.6, F20A1.14, F20D1.13, F20D1.15, F21C10.10, F21D12.3, F21F12.2, F22E12.10, F22E12.9, F22F7.7, F22G12.t1, F25D1.11, F25G6.13, F26E4.14, F26E4.16, F26F12.11, F26F12.3,
F26F2.7, F26F4.14, F28C6.11, F28F5.11, F29B9.11, F29C4.12, F29G9.10, F30F8.1, F30H5.4, F31F7.5, F31F7.6, F32D8.13, F32D8.14, F32D8.5, F33E11.2, F33G12.8, F33H2.2, F35B3.7, F35F10.1, F36A2.7, F36A2.9, F37C4.5, F37D6.10, F38A5.2, F38E11.10,
F38E11.9, F38E9.8, F39B2.14, F39G3.3, F39H11.1, F40A3.6, F40F4.7, F40F8.5, F40F9.14, F40F9.15, F41B4.1, F41C6.11, F41C6.13, F41D9.t3, F41H10.4, F42A10.12, F42A10.t1, F42A10.t2, F42G10.1, F43C11.14, F43C11.6, F43C9.7, F43D2.12, F43D2.13, F44E7.13,
F44E7.14, F44E7.15, F44G4.3, F45E1.1, F45E1.2, F46B6.15, F46C5.6, F46C8.16, F46C8.17, F46C8.9, F46G11.14, F46G11.19, F46G11.t1, F46G11.t2, F46H5.2, F47B10.8, F47B3.9, F47G4.13, F48A11.4, F48F7.5, F49D11.12, F49D11.t1, F49D11.t2, F52B5.7, F53B3.10,
F53B3.12, F53C3.6, F53E4.1, F53G12.12, F53G12.15, F53G12.16, F53H4.4, F54C9.12, F54C9.14, F54C9.16, F54C9.17, F54D12.16, F54E2.8, F54E7.10, F54E7.11, F54H12.9, F56A8.3, F56C3.t1, F56F3.10, F56F3.11, F56G4.6, F56H11.10, F56H11.11, F56H11.8, F56H11.9,
F57B10.17, F57F10.2, F57G12.1, F57G12.6, F58H1.17, F58H1.24, F58H1.25, F59C6.15, F59C6.18, F59C6.19, fbxa-90, fbxb-58, fbxl-2, fbxl-4, fdx-2, fem-3, fib-1, fld-1, flwr-1, fox-1, fust-1, gap-2, gcn-1, gei-14, gex-3,
gex-4, glb-8, gldi-8, glit-1, glp-1, glr-6, gly-9, gob-1, gpc-2, gphr-1, gras-1, gsnl-1, gst-5, gtbp-1, H03A11.8, H04D03.5, H06I04.8, H06I04.9, H12D21.9, H18N23.2, H35N09.2, H36L18.3, H41C03.3, hach-1, hda-6,
hel-1, hint-3, his-24, his-37, hlb-1, hlh-1, hlh-30, hrg-1, hrpa-1, hrpf-1, hrpu-1, hrpu-2, hsp-1, hsp-60, hsr-9, hst-2, hst-6, hut-1, hxk-2, hxk-3, idhg-1, ife-3, ife-4, ifet-1, iff-2,
ify-1, ile-2, imb-3, imp-2, ina-1, ins-39, ints-1, ints-4, ipla-3, jmjd-1.2, jtr-1, K01A11.7, K01A11.8, K01A2.10, K01A6.12, K01A6.13, K01A6.20, K01A6.9, K01G5.10, K02A6.3, K02D10.4, K02E10.5, K02E10.7, K02E11.14, K02H8.4,
K03H1.19, K04C2.8, K05C4.2, K06A4.13, K06A4.t1, K07A3.5, K07C5.11, K07H8.14, K08D12.3, K08F11.6, K08F11.7, K08F4.14, K08F4.3, K09A9.10, K09A9.11, K09A9.6, K09E2.6, K10B4.8, K10B4.9, K10C3.10, K10D2.5, K10D6.17, K11H12.12, K11H12.13, K11H12.8,
K11H3.11, K11H3.9, K11H3.t2, kars-1, kbp-1, kbp-3, kbp-4, kin-3, klc-1, klp-13, klp-18, larp-1, lec-4, lect-2, let-526, let-70, let-858, lgg-1, lias-1, lin-13, lin-17, lin-28, lin-35, lin-46, lin-53,
lin-54, lin-7, lin-9, linc-108, linc-112, linc-118, linc-133, linc-153, linc-22, linc-33, linc-73, linc-78, linc-91, linc-97, lit-1, LLC1.120, lmn-1, lsy-2, lsy-22, M01E11.9, M02F4.12, M02F4.t1, M02F4.t2, M04F3.4, M106.6,
M163.19, M57.3, M7.15, maa-1, mab-20, mab-5, madd-3, madf-11, madf-2, mak-2, malt-1, maph-1.1, mask-1, math-33, mcd-1, mcm-4, mcrs-1, mdf-2, mdt-19, mdt-22, mdt-6, mdt-9, mec-5, meic-1, memb-1,
mes-2, mett-10, mex-1, mib-1, micu-3, mif-3, mig-2, mig-5, mir-1831, mir-2214, mir-228, mir-354, mir-54, mir-55, mir-5549, mir-5595, mir-56, mir-57, mlcd-1, mog-1, mog-4, mpz-5, mrck-1, mrg-1, mrp-2,
mrpl-12, mrpl-17, mrpl-23, mrpl-28, mrpl-45, mrpl-47, mrpl-49, mrpl-9, mrps-16, mrps-21, mtcu-2, mut-15, mvb-12, myrf-2, nap-1, natc-1, ncs-2, ndk-1, ndua-2, ndub-8, nduc-2, nduv-3, nep-26, nfya-1, nhl-2,
nhr-184, nhr-190, nhr-32, nhr-35, nhr-40, nhr-47, nhr-48, nhr-57, nhr-87, nmad-1, nmtn-1, noca-2, nog-1, nol-10, nol-56, nos-3, nosr-1, npp-12, npp-13, npp-14, npp-18, npp-22, npp-3, nprt-1, nra-2,
nrde-2, nsf-1, nspc-17, nstp-8, ntl-11, ntl-2.1, nuaf-7, nucl-1, nuo-1, nurf-1, oaz-1, oga-1, ogt-1, orc-3, ost-1, otub-2, pabp-2, pak-2, pals-22, par-2, pbo-6, pbs-1, pbs-7, pcaf-1, pcn-1,
pcyt-2.2, pde-4, pdhk-2, pdi-6, pdtf-1, pek-1, pfd-3, phb-2, phip-1, phm-2, picd-1, pinn-1, pkhm-2, pld-1, plpp-1.2, plrg-1, pmlr-1, polh-1, ppgn-1, pph-4.1, ppm-1.A, ppm-2, ppt-1, pqbp-1.2, pqn-20,
pqn-21, pqn-27, pqn-39, pqn-51, pqn-59, pqn-70, pqn-87, praf-3, prel-3, prp-19, prp-6, ptp-1, ptp-3, ptr-24, puf-9, pzls-1, R01B10.7, R02D5.11, R02D5.4, R03H10.1, R04F11.11, R04F11.8, R05D7.2, R05F9.14, R05F9.15,
R05G6.5, R06C1.4, R07B1.15, R07B1.17, R07E4.3, R07E4.5, R08D7.5, R08D7.8, R09A8.5, R106.8, R107.10, R107.11, R107.5, R107.9, R10E12.8, R11B5.5, R12E2.18, R151.1, R151.11, R151.12, R151.14, R160.11, R173.10, R173.9, R186.3,
R186.8, rab-11.1, rab-18, rab-7, rad-23, rbm-12, rbm-39, rde-4, ret-1, rfc-4, rfl-1, rfp-1, rga-8, rgs-4, rib-2, ribo-1, ric-19, rig-1, rin-1, rme-4, rnf-1, rnt-1, rog-1, rpl-11.2, rpl-12,
rpl-13, rpl-14, rpl-15, rpl-17, rpl-18A, rpl-21, rpl-22, rpl-23, rpl-26, rpl-28, rpl-3, rpl-31, rpl-35, rpl-36A, rpl-37A, rpl-38, rpl-4, rpl-5, rpl-6, rpl-7, rpl-7A, rplp-0, rplp-2.1, rpn-1, rpn-12,
rps-12, rps-15, rps-15A, rps-17, rps-19, rps-2, rps-20, rps-21, rps-24, rps-26, rps-27, rps-27A, rps-28, rps-3A, rps-5, rps-6, rps-7, rps-8, rpt-2, rpy-1, rrf-3, rrsr-1, rsp-1, rsp-2, rsp-3,
rsp-6, rsp-8, rsr-1, ruvb-2, sac-2, sap-140, sav-1, sax-2, scc-2, scd-1, sco-1, sec-16A.2, sec-3, sec-61.B, sec-61.G, seip-1, serp-1.1, set-16, set-21, set-26, sgt-1, shw-1, simr-1, sir-2.2, ska-1,
ska-3, slc-25A32, sls-2.1, sls-2.2, sls-2.4, sls-2.7, sls-2.8, sma-9, smc-3, smc-5, smgl-2, smr-1, smrd-1, sms-2, smu-2, snb-1, snf-11, snpc-3.4, snr-2, snr-4, snt-5, snx-1, sop-2, spat-2, spc-1,
spcs-2, spi-4, spin-4, spp-22, sqd-1, sqv-6, sre-23, srgp-1, srh-16, sri-19, sri-5, srm-3, srpa-68, srpa-72, srr-10, sta-1, sti-1, sucl-1, sul-1, sup-1, sup-39, sup-7, sut-6, swp-1, swsn-3,
sym-3, T01C8.9, T01D3.3, T01D3.9, T01G1.2, T01G1.6, T01G1.7, T01H3.8, T02C12.8, T02E1.2, T02E1.9, T02E9.12, T02G6.t1, T03F7.10, T03F7.14, T03F7.15, T03F7.8, T03G11.15, T03G6.3, T04C12.22, T04F8.2, T05B11.11, T05E11.10, T06E8.4, T06F4.11,
T06F4.5, T06G6.13, T06G6.15, T07A9.15, T08B2.13, T08B2.14, T08B2.t1, T08G11.9, T09A5.16, T09A5.17, T09A5.19, T10B10.11, T10B10.4, T10D4.6, T12E12.44, T13C5.6, T15B12.t1, T19A6.1, T19C3.11, T19D2.5, T19D2.8, T19E7.22, T20D4.13, T21H8.8, T22D1.19,
T23B12.6, T23F11.10, T23H2.3, T24B8.12, T24B8.22, T24B8.7, T24F1.4, T25C12.6, T25C12.7, T25D3.5, T25D3.8, T26C11.10, T27A8.8, T27E9.2, T27F7.9, T28B11.20, T28B8.1, T28D9.15, T28F4.1, taf-11.2, taf-12, taf-3, taf-4, taf-6.2, tag-294,
tag-340, tag-52, tam-1, tank-1, tasp-1, tba-1, tba-2, tbb-1, tbc-1, tbc-14, tdp-1, ten-1, tftc-1, thum-1, tim-1, timm-23, tin-9.2, tipn-1, tlp-1, tmbi-4, tmed-10, tmem-107, tomm-20, top-2, tos-1,
tpan-1, tram-1, trap-2, trap-3, tre-1, trpp-9, tsr-2, ttc-4, ttc-7, ttr-16, ttr-24, ttr-25, ttr-45, ttr-6, ttx-7, tub-2, twf-2, twk-40, twk-43, twk-8, txt-13, ubc-3, ubc-7, ubq-1, ubxn-1,
ucr-2.1, ucr-2.2, unc-112, unc-26, unc-37, unc-53, unc-58, unc-62, unc-80, unc-89, uncp-18, usp-3, usp-39, usp-4, vab-10, vang-1, vbh-1, vdac-1, VF23B12L.1, vha-8, vhp-1, vig-1, vpr-1, vps-50, vps-51,
vps-52, vps-72, W02B3.3, W02C12.4, W02H3.t1, W03C9.5, W03F8.4, W03G11.13, W03G11.16, W03G11.4, W03G11.t1, W04C9.4, W04D2.11, W04D2.12, W05B2.8, W06A7.10, W06A7.11, W06B11.7, W06B11.9, W06D4.3, W08E3.4, W09C5.9, W09D6.10, W09D6.t1, W09D6.t2,
W09G12.10, WBGene00010429, wbp-4, wee-1.3, wip-1, wshc-2, wve-1, xbp-1, xnd-1, xpo-3, xrep-4, Y106G6D.5, Y106G6E.7, Y106G6H.16, Y110A7A.24, Y111B2A.12, Y111B2A.34, Y113G7B.t1, Y119D3B.12, Y17G9B.5, Y22D7AL.10, Y22F5A.11, Y22F5A.8, Y24D9A.10, Y24D9A.7,
Y24D9A.9, Y25C1A.8, Y32G9A.15, Y34B4A.15, Y37A1A.3, Y37E11AL.3, Y37E11AM.2, Y38F2AR.16, Y39A1A.21, Y39A1A.22, Y39A1A.27, Y39A1A.28, Y39B6A.43, Y39E4B.6, Y39G8B.2, Y41C4A.24, Y41D4B.4, Y41E3.459, Y41G9A.15, Y43F8C.22, Y46E12BL.2, Y47H9C.8, Y48B6A.21, Y48G8AL.17, Y48G8AL.18,
Y49F6B.2, Y49F6B.8, Y4C6B.3, Y4C6B.t1, Y51H4A.939, Y53C12B.1, Y53F4B.11, Y53F4B.47, Y53F4B.9, Y54G11A.17, Y54G11A.2, Y54G2A.26, Y54G2A.58, Y55B1AR.2, Y55B1BR.6, Y55F3AR.2, Y55F3BR.1, Y55F3BR.15, Y55F3BR.19, Y57A10A.38, Y57E12AL.1, Y57E12AL.6, Y57G11C.22, Y59A8B.24, Y59A8B.37,
Y62E10A.20, Y66D12A.7, Y67D2.2, Y69A2AR.18, Y69A2AR.39, Y69E1A.11, Y69E1A.12, Y69E1A.5, Y71A12B.30, Y71A12B.31, Y71F9B.21, Y71G12B.35, Y71H2AM.20, Y75B8A.23, Y75B8A.31, Y77E11A.7, Y82E9BR.27, Y82E9BR.3, Y82E9BR.30, Y87G2A.1, Y87G2A.18, ZC374.2, ZC404.17, ZC412.3, ZC477.15,
ZC477.4, ZC506.1, ZC64.5, zhit-1, zig-6, zig-7, zip-1, zipt-11, ZK20.8, ZK20.9, ZK265.10, ZK470.9, ZK484.11, ZK563.8, ZK563.t1, ZK617.23, ZK652.15, ZK858.6, ZK867.4, ZK899.10, ZK899.9, ZK899.t1, ztf-7, zyg-8

Factor: egl-5 (Homeobox protein egl-5)
